Disease: acute myeloid leukemia (part 1 of 3)
Species: Homo sapiens
Database: Rat Genome Database disease ontology annotations
Description: A myeloid leukemia that is characterized by the rapid growth of abnormal white blood cells that accumulate in the bone marrow and interfere with the production of normal blood cells.
Identifier: DOID:9119
Synonyms: acute myeloblastic leukaemia; acute myeloblastic leukemia; acute myeloblastic leukemias; Acute Myelocytic Leukemia; Acute Myelocytic Leukemias; acute myelogenous leukaemia
Parent terms: is a myeloid leukemia
Child terms with annotated genes: acute promyelocytic leukemia (63); childhood acute myeloid leukemia (1); acute erythroid leukemia (13); acute myelomonocytic leukemia (7); acute megakaryocytic leukemia (25); acute monocytic leukemia (3); Familial Platelet Disorder with Associated Myeloid Malignancy (4); Therapy-related Acute Myeloid Leukemia (4); Familial Erythroleukemia (1); Monosomy 7 Myelodysplasia and Leukemia Syndrome (2)
Evidence codes: EXP inferred from experiment; IAGP association of genotype and phenotype; IDA direct assay; IEP expression pattern; IMP mutant phenotype; ISO sequence orthology; ISS sequence or structural similarity; TAS traceable author statement

Genes annotated directly (542):
- AARS2: IAGP from ClinVar; IAGP from ClinVar PMID:25741868; IAGP from ClinVar PMID:28492532
- ABCA1: IAGP from ClinVar; IAGP from ClinVar PMID:15935359
- ABCB6: IAGP from ClinVar PMID:25741868
- ABCC3: IAGP from ClinVar | disease progression, IEP PMID:26512967
- ABCC4: IAGP from ClinVar; IAGP from ClinVar PMID:25741868
- ABCC6: IAGP from ClinVar; IAGP from ClinVar PMID:25741868
- ABCD4: IAGP from ClinVar; IAGP from ClinVar PMID:25741868
- ABCG2: disease progression, IEP PMID:26512967 | treatment, IEP PMID:12145683
- ABL1 (ABL proto-oncogene 1, non-receptor tyrosine kinase): IAGP PMID:12161353
- ACO2: IAGP from ClinVar PMID:25741868
- ACOT9: IAGP from ClinVar; IAGP from ClinVar PMID:25741868
- ACSL6: IAGP PMID:10502316
- ACTG1 (actin gamma 1): IAGP from ClinVar PMID:24033266
- ACTN4: IAGP from ClinVar PMID:25741868
- ADA2: IAGP from ClinVar; IAGP from ClinVar PMID:25741868
- ADAMTS10: IAGP from ClinVar PMID:25741868
- ADCY7: EXP from CTD PMID:18206229; IAGP from ClinVar
- ADK: IAGP from ClinVar; IAGP from ClinVar PMID:28492532
- AFG2A: IAGP from ClinVar; IAGP from ClinVar PMID:25741868
- AGO3: IAGP from ClinVar PMID:28492532
- AGRN: EXP from CTD PMID:17330099; IAGP from ClinVar
- AHDC1: IAGP from ClinVar PMID:25741868
- AK2 (adenylate kinase 2): IAGP from ClinVar PMID:28492532
- ALAS2: IAGP from ClinVar PMID:25741868
- ALDH7A1: IAGP from ClinVar PMID:25741868
- ALG1: IAGP from ClinVar PMID:16199547
- ALG6: IAGP from ClinVar; IAGP from ClinVar PMID:28492532
- ALG8: IAGP from ClinVar PMID:25741868
- ALPK3: IAGP from ClinVar; IAGP from ClinVar PMID:24033266
- ANAPC2: IEP PMID:26046517
- ANKRD26: IAGP from ClinVar PMID:25741868
- ANXA11: IAGP from ClinVar PMID:25741868
- ANXA2: EXP from CTD PMID:17330099
- ANXA4: EXP from CTD PMID:17330099; IAGP from ClinVar
- ANXA5: EXP from CTD PMID:17330099
- ANXA6: EXP from CTD PMID:17330099; IAGP from ClinVar
- AP4M1: IAGP from ClinVar PMID:25741868
- AQP9: EXP from CTD PMID:16968895
- ARID4A: IAGP from ClinVar; ISS from MouseDO
- ARSF: IAGP from ClinVar PMID:25741868
- ASMTL: EXP from CTD PMID:17330099; IAGP from ClinVar
- ASXL1: IAGP from ClinVar; ISS from MouseDO | disease progression, IAGP PMID:20693432
- ASXL2: EXP from CTD PMID:27798625; IAGP from ClinVar
- ATM (ATM serine/threonine kinase): IAGP from ClinVar PMID:11849780
- ATP13A2: IAGP from ClinVar PMID:18414213
- ATP1B1: EXP from CTD PMID:17330099
- ATP2A1: IAGP from ClinVar PMID:25741868
- ATP6V0A2: IAGP from ClinVar; IAGP from ClinVar PMID:17576681
- ATP7B: IAGP from ClinVar; IAGP from ClinVar PMID:25741868
- ATRN: IAGP from ClinVar; IAGP from ClinVar PMID:25741868
- BAALC: EXP from CTD PMID:19822134
- BACH2 (BACH transcriptional regulator 2): EXP from CTD PMID:21441929; IAGP from ClinVar
- BARD1: IAGP from ClinVar; IAGP from ClinVar PMID:28492532
- BBS9: IAGP from ClinVar; IAGP from ClinVar PMID:25741868
- BCL2: EXP from CTD PMID:23906301; IAGP from ClinVar | severity, IAGP PMID:19520430; IEP PMID:25216797 | susceptibility, IAGP PMID:25957891
- BCL2L1 (BCL2 like 1): severity, IEP PMID:11410409
- BIRC2: IAGP from ClinVar PMID:25741868
- BMI1: IDA PMID:16105758
- BRAF (B-Raf proto-oncogene, serine/threonine kinase): IAGP from ClinVar PMID:25741868
- BRD2: IAGP from ClinVar; IAGP from ClinVar PMID:28492532
- BRD4: IAGP from ClinVar; ISO PMID:21814200
- BRD7: IAGP from ClinVar; IEP PMID:18772500 | susceptibility, IAGP PMID:18772500
- BRWD3: IAGP from ClinVar; IAGP from ClinVar PMID:25741868
- BTG1: disease progression, IEP PMID:15449376
- C2CD3: IAGP from ClinVar; IAGP from ClinVar PMID:25741868
- C8A: IAGP from ClinVar PMID:28492532
- CA8 (carbonic anhydrase 8 (inactive)): IAGP from ClinVar PMID:25741868
- CACNA1D: IAGP from ClinVar PMID:28492532
- CACNA1H: IAGP from ClinVar; IAGP from ClinVar PMID:25741868
- CACNB2 (calcium voltage-gated channel auxiliary subunit beta 2): IAGP from ClinVar; IAGP from ClinVar PMID:28492532
- CALR: IAGP from ClinVar; IEP PMID:26640226
- CAPG: EXP from CTD PMID:18206229
- CAPN2 (calpain 2): EXP from CTD PMID:17330099; IAGP from ClinVar
- CARD11: IAGP from ClinVar; IAGP from ClinVar PMID:25741868
- CARD14: IAGP from ClinVar PMID:25741868
- CASP10: IAGP from ClinVar; IAGP from ClinVar PMID:25741868
- CASP7: EXP from CTD PMID:17330099
- CBFB (core-binding factor subunit beta): EXP from CTD PMID:18206229; IAGP from ClinVar
- CBL: IAGP from ClinVar | disease progression, IAGP PMID:22131879
- CCDC88C: IAGP from ClinVar; IAGP from ClinVar PMID:18414213
- CCL2 (C-C motif chemokine ligand 2): IEP PMID:17822317 | treatment, ISO PMID:25382729
- CCNA1: IAGP from ClinVar; IEP PMID:10068680
- CCND1: IAGP from ClinVar; IEP PMID:22391157 | treatment, IDA PMID:21928377
- CCND2: EXP from CTD PMID:27798625
- CD33: EXP from CTD PMID:12921496; IAGP from ClinVar PMID:25741868
- CD36: IAGP from ClinVar; IAGP from ClinVar PMID:25741868
- CD44: EXP from CTD PMID:23098472; IAGP from ClinVar
- CD86: IAGP from ClinVar; ISO PMID:19197726 | severity, IEP PMID:16115907
- CD9: EXP from CTD PMID:17330099
- CDAN1 (codanin 1): IAGP from ClinVar; IAGP from ClinVar PMID:25741868
- CDC14A (cell division cycle 14A): IAGP from ClinVar; IAGP from ClinVar PMID:24033266
- CDH1: IAGP from ClinVar | disease progression, IAGP PMID:15863205
- CDK6: EXP from CTD PMID:18206229; IAGP from ClinVar
- CDKN1B: IAGP from ClinVar; IAGP PMID:9171997
- CDKN2A: IEP PMID:11697625 | disease progression, IAGP PMID:11064355
- CDKN2B: IEP PMID:9001419; ISO PMID:14681685 | disease progression, IAGP PMID:11064355; IAGP PMID:15863205 | susceptibility, IAGP PMID:25616284 | treatment, IDA PMID:27168825
- CEBPA: EXP from CTD PMID:18987666; IAGP from ClinVar; IAGP from OMIM; 14 more
- CEBPD: EXP from CTD PMID:17234736
- CEP104 (centrosomal protein 104): IAGP from ClinVar; IAGP from ClinVar PMID:25741868
- CEP164: IAGP from ClinVar; IAGP from ClinVar PMID:25741868
- CEP63: IAGP from ClinVar PMID:18414213
- CFAP418: IAGP from ClinVar PMID:28492532
- CFHR1: susceptibility, IAGP PMID:26317246
- CFLAR: disease progression, IEP PMID:23167276
- CHI3L1 (chitinase 3 like 1): severity, IEP PMID:16361549
- CHIC2: EXP from CTD; IAGP from OMIM
- CHMP5: EXP from CTD PMID:17708794
- CIITA: IAGP from ClinVar; IAGP from ClinVar PMID:28492532
- CLCN2: IAGP from ClinVar PMID:25741868
- CLCN5: IAGP from ClinVar; IAGP from ClinVar PMID:25741868
- CLMN (calmin): IAGP from ClinVar; IAGP from ClinVar PMID:25741868
- CLPB: IAGP from ClinVar PMID:25741868
- CLTCL1: IAGP from ClinVar PMID:22511880
- CNR2: EXP from CTD PMID:15039279
- CNTNAP2: IAGP from ClinVar PMID:18414213
- COG6 (component of oligomeric golgi complex 6): IAGP from ClinVar; IAGP from ClinVar PMID:28492532
- COL11A1: IAGP from ClinVar PMID:28492532
- COL4A5 (collagen type IV alpha 5 chain): IAGP from ClinVar; IAGP from ClinVar PMID:10094548; IAGP from ClinVar PMID:10561141; 1 more
- COL6A1: IAGP from ClinVar; IAGP from ClinVar PMID:25741868
- COL6A2: IAGP from ClinVar PMID:15689448
- COL9A2: IAGP from ClinVar PMID:17576681; IAGP from ClinVar PMID:25741868
- COQ8B: IAGP from ClinVar PMID:25741868
- COX10: IAGP from ClinVar; IAGP from ClinVar PMID:22592081
- CPLANE1: IAGP from ClinVar; IAGP from ClinVar PMID:25741868
- CPT1A: IAGP from ClinVar; IAGP from ClinVar PMID:25741868
- CPT2: IAGP from ClinVar; IAGP from ClinVar PMID:10090476
- CRB2: IAGP from ClinVar PMID:25741868
- CREBBP: IAGP from ClinVar; IAGP PMID:12461753; IAGP from ClinVar PMID:27993330; 1 more
- CRISPLD2 (cysteine rich secretory protein LCCL domain containing 2): IAGP from ClinVar; IAGP from ClinVar PMID:25741868
- CSF1R: EXP from CTD PMID:1390197; IAGP from ClinVar
- CSF2: EXP from CTD PMID:21441929 | treatment, IDA PMID:1826536
- CSF3: EXP from CTD PMID:7528855 | treatment, IDA PMID:10673519
- CSF3R: IAGP from ClinVar PMID:23604229; ISO PMID:21911095 | disease progression, IAGP PMID:24746896 | susceptibility, IAGP PMID:9001427
- CST3: EXP from CTD PMID:17330099
- CTLA4: IAGP PMID:19092854
- CTNNA1: EXP from CTD PMID:17330099; IAGP from ClinVar
- CTR9: IAGP from ClinVar PMID:28492532
- CTSH: EXP from CTD PMID:17330099; IAGP from ClinVar
- CTSZ: EXP from CTD PMID:17330099
- CUBN: IAGP from ClinVar; IAGP from ClinVar PMID:25741868
- CWC27: IAGP from ClinVar; IAGP from ClinVar PMID:25741868
- CWF19L1: IAGP from ClinVar PMID:25741868
- CXCR4: disease progression, IEP PMID:24035716 | treatment, IMP PMID:26031918
- CYCS: IAGP from ClinVar; IAGP from ClinVar PMID:25741868
- CYP11B1: IAGP from ClinVar PMID:15807871
- CYP1A1 (cytochrome P450 family 1 subfamily A member 1): IAGP PMID:19456854 | disease progression, IAGP PMID:15996939
- CYP2B6: susceptibility, IAGP PMID:19144407
- CYP2D6 (cytochrome P450 family 2 subfamily D member 6 (gene/pseudogene)): IAGP from ClinVar PMID:15159443 | susceptibility, IAGP PMID:11037802 | treatment, IAGP PMID:21518482
- DAPK1 (death associated protein kinase 1): EXP from CTD PMID:19874806; IAGP from ClinVar
- DBT: IAGP from ClinVar PMID:25741868
- DCTN1: IAGP from ClinVar PMID:19506225
- DDX11: IAGP from ClinVar PMID:25741868
- DDX3X: IAGP from ClinVar PMID:28492532
- DDX41: IAGP from ClinVar; IAGP from ClinVar PMID:25741868
- DEPDC5: IAGP from ClinVar; IAGP from ClinVar PMID:25741868
- DHX15: EXP from CTD PMID:27798625
- DIAPH1: IAGP from ClinVar PMID:24033266
- DIAPH3: IAGP from ClinVar; IAGP from ClinVar PMID:25741868
- DLD: IAGP from ClinVar PMID:25741868
- DLEC1: IAGP from ClinVar | treatment, IDA PMID:27168825
- DLEU2: EXP from CTD PMID:21441929; IAGP from ClinVar
- DMXL2: IAGP from ClinVar; IAGP from ClinVar PMID:25741868; IAGP from ClinVar PMID:28492532
- DNAH11: IAGP from ClinVar; IAGP from ClinVar PMID:24033266
- DNAH8: IAGP from ClinVar; IAGP from ClinVar PMID:25741868
- DNAH9: IAGP from ClinVar PMID:25741868
- DNAJB11 (DnaJ heat shock protein family (Hsp40) member B11): IAGP from ClinVar PMID:25741868
- DNAJC13: IAGP from ClinVar; IAGP from ClinVar PMID:25393719; IAGP from ClinVar PMID:25741868
- DNAJC21: IAGP from ClinVar PMID:25741868
- DNMT1: IAGP from ClinVar; IAGP from ClinVar PMID:25741868; IEP PMID:11222358
- DNMT3A: EXP from CTD PMID:27335278; IAGP from ClinVar; IAGP from OMIM; 9 more | disease progression, IAGP PMID:24512939; IDA PMID:26242829 | susceptibility, IAGP PMID:21415852 | treatment, IAGP PMID:25609058
- DNMT3B (DNA methyltransferase 3 beta): IEP PMID:11222358 | disease progression, IEP PMID:23251566 | susceptibility, IAGP PMID:16194411; IAGP PMID:24069326
- DOCK7 (dedicator of cytokinesis 7): IAGP from ClinVar; IAGP from ClinVar PMID:28492532
- DOCK8: IAGP from ClinVar; IAGP from ClinVar PMID:24033266
- DPYD: IAGP from ClinVar; IAGP from ClinVar PMID:10071185
- DYSF: IAGP from ClinVar; IAGP from ClinVar PMID:16199547; IAGP from ClinVar PMID:18853459; 1 more
- EGF: IAGP from ClinVar PMID:25741868
- EHD3: EXP from CTD PMID:17330099
- EHMT2: EXP from CTD PMID:24532712 | disease progression, ISO PMID:24532712
- EIF2B3: IAGP from ClinVar; IAGP from ClinVar PMID:25741868
- EIF4EBP1: EXP from CTD PMID:19458359
- ENAH: EXP from CTD PMID:26237430
- ENO2: EXP from CTD PMID:17330099
- EOGT (EGF domain specific O-linked N-acetylglucosamine transferase): IAGP from ClinVar; IAGP from ClinVar PMID:25741868
- EPHX1 (epoxide hydrolase 1): EXP from CTD PMID:29605894; IAGP PMID:11849215
- ERCC1 (ERCC excision repair 1, endonuclease non-catalytic subunit): IAGP from ClinVar; IAGP PMID:21942242; IAGP PMID:23397959; 1 more | treatment, IAGP PMID:16507781
- ERCC2: IAGP PMID:22496165 | disease progression, IAGP PMID:20141440; IAGP PMID:21394217
- ERCC6 (ERCC excision repair 6, chromatin remodeling factor): IAGP from ClinVar; IAGP from ClinVar PMID:25741868
- ERG: EXP from CTD PMID:19822134; IAGP from ClinVar
- ESPL1: IAGP from ClinVar; IAGP from ClinVar PMID:25741868
- ETFDH: IAGP from ClinVar; IAGP from ClinVar PMID:28492532
- ETV6: EXP from CTD; IAGP from ClinVar; IAGP from OMIM; 7 more
- EXO1: IAGP from ClinVar; IAGP from ClinVar PMID:28492532
- EZH2 (enhancer of zeste 2 polycomb repressive complex 2 subunit): IEP PMID:21125401 | disease progression, ISO PMID:22677129 | susceptibility, IAGP PMID:23099237
- F2: IAGP from ClinVar PMID:28492532
- F3: IEP PMID:2617479
- FADD: disease progression, IEP PMID:15520222
- FAN1: IAGP from ClinVar PMID:28492532
- FANCA: IAGP from ClinVar; IAGP PMID:14749703; IAGP from ClinVar PMID:15643609
- FANCC: susceptibility, IAGP PMID:12670332
- FANCD2: IAGP from ClinVar; IAGP from ClinVar PMID:17436244
- FAS (Fas cell surface death receptor): EXP from CTD PMID:7579353; IEP PMID:8870373 | susceptibility, IAGP PMID:12907599
- FBN2: IAGP from ClinVar; IAGP from ClinVar PMID:25741868
- FBXO38: IAGP from ClinVar PMID:28492532
- FDXR: IAGP from ClinVar; IAGP from ClinVar PMID:25741868
- FERMT2: disease progression, IEP PMID:22391155
- FERMT3: disease progression, IEP PMID:22391155
- FGFR1 (fibroblast growth factor receptor 1): IMP PMID:23777766; IMP PMID:27005999 | treatment, IMP PMID:22683780
- FHL2: EXP from CTD PMID:17330099
- FIG4: IAGP from ClinVar; IAGP from ClinVar PMID:25741868
- FLT3: EXP from CTD PMID:17050201; IAGP from ClinVar; IAGP from OMIM; 9 more | disease progression, IAGP PMID:16642044 | treatment, IAGP PMID:23969938
- FOXO1: EXP from CTD PMID:17330099
- FRA10AC1: IAGP from ClinVar PMID:25741868
- FREM1: IAGP from ClinVar PMID:25736269; IAGP from ClinVar PMID:25741868
- FXYD6: EXP from CTD PMID:17330099
- FYB1: IAGP from ClinVar; IAGP from ClinVar PMID:25741868
- GABBR2: IAGP from ClinVar PMID:28492532
- GAPVD1: IAGP from ClinVar; IAGP from ClinVar PMID:25741868
- GAS2L1: EXP from CTD PMID:17330099
- GATA1 (GATA binding protein 1): disease progression, IEP PMID:7579412
- GATA2: EXP from CTD PMID:21892158; IAGP from ClinVar; IAGP from ClinVar PMID:16199547; 19 more | disease progression, IAGP PMID:25241285; IEP PMID:22786876 | susceptibility, IAGP from OMIM
- GFI1: EXP from CTD PMID:17330099 | susceptibility, IAGP PMID:20075157
- GFI1B: IEP PMID:17156408
- GGCX: IAGP from ClinVar; IAGP from ClinVar PMID:25741868
- GPI: IAGP from ClinVar; IAGP from ClinVar PMID:25741868; IEP PMID:6589021
- GPT2: IAGP from ClinVar PMID:25741868
- GPX1: disease progression, IAGP PMID:26950655 | susceptibility, IAGP PMID:26823947 | treatment, IDA PMID:22930375
- GSN: IAGP from ClinVar PMID:25741868
- GSR: IEP PMID:24191316
- GSTM1: disease progression, IAGP PMID:18035413; IAGP PMID:22924777 | susceptibility, IAGP PMID:11488937
- GSTP1: susceptibility, IAGP PMID:11553769; IAGP PMID:11906705; IAGP PMID:21729529
- GSTT1: disease progression, IAGP PMID:18035413 | susceptibility, IAGP PMID:11488937
- GTF2I: EXP from CTD PMID:18206229
- H1-0: EXP from CTD PMID:17330099
- H1-2: EXP from CTD PMID:17330099
- HAX1: IAGP from ClinVar PMID:16199547
- HGF: EXP from CTD PMID:22683780
- HIBCH: IAGP from ClinVar PMID:25741868
- HIVEP1: IAGP from ClinVar; IAGP from ClinVar PMID:28492532
- HLA-DQB1: IAGP from ClinVar; IAGP PMID:17237562; IAGP PMID:20051322
- HMOX1: ISO PMID:19268504
- HOMER2: IAGP from ClinVar; IAGP from ClinVar PMID:25741868
- HOXA9: EXP from CTD PMID:22541086
- HRAS: IAGP from ClinVar PMID:26619011
- HSD17B4: IAGP from ClinVar; IAGP from ClinVar PMID:25741868
- HSPB1: EXP from CTD PMID:17330099
- HSPG2: IAGP from ClinVar; IAGP from ClinVar PMID:26467025
- ID2: EXP from CTD PMID:17330099
- IDH1: EXP from CTD PMID:25324972; IAGP from ClinVar; IAGP from ClinVar PMID:18772396; 1 more | disease progression, IAGP PMID:20368543; IAGP PMID:25324972
- IDH2: EXP from CTD PMID:25324972 | disease progression, IAGP PMID:20368543; IAGP PMID:25324972
- IFI30: EXP from CTD PMID:17330099; IAGP from ClinVar
- IFIH1: IAGP from ClinVar PMID:25741868
- IFT172: IAGP from ClinVar; IAGP from ClinVar PMID:25741868
- IFT74: IAGP from ClinVar PMID:16199547
- IFT81 (intraflagellar transport 81): IAGP from ClinVar PMID:25741868
- IL10: disease progression, IEP PMID:23357299
- IL12RB1: IAGP from ClinVar PMID:28492532
- IL1A: treatment, IDA PMID:2460157
- IL4R: EXP from CTD PMID:11918534; IAGP from ClinVar
- IL6: disease progression, IEP PMID:23357299 | treatment, IMP PMID:8892684
- INPP4B: EXP from CTD PMID:29415082
- INSL6: IAGP from ClinVar PMID:25741868
- INVS: IAGP from ClinVar; IAGP from ClinVar PMID:25741868
- IRF2BP2: IAGP from ClinVar PMID:25741868
- ITCH: IAGP from ClinVar; IAGP from ClinVar PMID:25741868; IAGP from ClinVar PMID:28492532
- ITGA2B: IAGP from ClinVar PMID:25741868
- ITGA4: IAGP from ClinVar; IAGP from ClinVar PMID:25741868
- ITGAV: IAGP from ClinVar | treatment, IMP PMID:23770013
- ITGB3: ISO PMID:23770013 | treatment, IMP PMID:23770013
- ITPR1: IAGP from ClinVar; IAGP from ClinVar PMID:25741868
- IVD: IAGP from ClinVar; IAGP from ClinVar PMID:25741868
- JAK2: EXP from CTD PMID:16247455; IAGP from OMIM
- JAK3: IAGP from ClinVar; IAGP from ClinVar PMID:28492532
- KAT6A: IAGP from ClinVar; IAGP PMID:12676584
- KATNAL2: IAGP from ClinVar; IAGP from ClinVar PMID:28492532
- KDM6A: IAGP from ClinVar; IAGP from ClinVar PMID:18414213
- KDSR: IAGP from ClinVar; IAGP from ClinVar PMID:25741868
- KIT: EXP from CTD; IAGP from ClinVar; IAGP from OMIM; 5 more
- KLF1: disease progression, IEP PMID:19097174
- KLK2: IAGP from ClinVar PMID:25741868
- KMT2A: EXP from CTD PMID:10339604; IAGP PMID:8361504; ISS from MouseDO | ameliorates, ISO PMID:26927674 | treatment, IMP PMID:33542482
- KMT2B: susceptibility, ISO PMID:25079327
- KMT2C: EXP from CTD PMID:24794707; IAGP from ClinVar
- KRAS: EXP from CTD; IAGP from ClinVar; IAGP from OMIM; 6 more
- LACC1: IAGP from ClinVar PMID:25741868
- LAMA5: IAGP from ClinVar PMID:25741868
- LAMB1 (laminin subunit beta 1): IAGP from ClinVar PMID:16199547
- LAMB2: IAGP from ClinVar; IAGP from ClinVar PMID:25741868
- LBR (lamin B receptor): IAGP from ClinVar; IAGP from ClinVar PMID:18382993
- LCK: IAGP from ClinVar PMID:25741868
- LCT: IAGP from ClinVar PMID:25741868
- LETM1: IAGP from ClinVar PMID:28492532
- LIG1: IAGP from ClinVar; IAGP from ClinVar PMID:24033266
- LIG4 (DNA ligase 4): IAGP from ClinVar PMID:28492532
- LPAR1: EXP from CTD PMID:17330099
- LPIN1 (lipin 1): IAGP from ClinVar; IAGP from ClinVar PMID:25741868
- LPP: EXP from CTD; IAGP from ClinVar; IAGP from OMIM; 2 more
- LRBA: IAGP from ClinVar; IAGP from ClinVar PMID:25741868; IAGP from ClinVar PMID:28492532
- LRP5 (LDL receptor related protein 5): IAGP from ClinVar; IAGP from ClinVar PMID:15024691; IAGP from ClinVar PMID:25741868
- LRRC56: IAGP from ClinVar PMID:16170316; IAGP from ClinVar PMID:17054105
- LSS: IAGP from ClinVar; IAGP from ClinVar PMID:17576681; IAGP from ClinVar PMID:25741868
- LTBP4: IAGP from ClinVar; IAGP from ClinVar PMID:28492532
- LYL1: EXP from CTD PMID:16094422
- MALAT1: EXP from CTD PMID:29119387
- MAP3K7: IAGP from ClinVar PMID:28492532
- MAP4: IAGP from ClinVar; IAGP from ClinVar PMID:25741868
- MAX: IAGP from ClinVar PMID:28492532
- MDM2: IAGP from ClinVar | disease progression, IEP PMID:11064355
- MECOM: EXP from CTD PMID:30472098; IAGP from ClinVar
- MECP2: IAGP from ClinVar PMID:34837432
- MEFV: susceptibility, IAGP PMID:22351163
- MEGF8: IAGP from ClinVar PMID:28492532
- MET (MET proto-oncogene, receptor tyrosine kinase): EXP from CTD PMID:22683780
- MFN2: IAGP from ClinVar PMID:16043786
- MIR155 (microRNA 155): IEP PMID:26923190; IEP PMID:28989535
- MKI67: IAGP from ClinVar PMID:25741868
- MLF1: TAS PMID:15659732
- MLLT10: EXP from CTD; IAGP from ClinVar; IAGP from OMIM; 1 more
- MN1: EXP from CTD PMID:19822134
- MORC2: IAGP from ClinVar PMID:25741868
- MRPS7: IAGP from ClinVar PMID:28492532
- MSH6: IAGP from ClinVar; IAGP from ClinVar PMID:25741868
- MTHFR: IAGP PMID:17156840
- MTR: IAGP from ClinVar; IAGP from ClinVar PMID:25741868
- MTRR: IAGP from ClinVar | susceptibility, IAGP PMID:18774170
- MTTP: IAGP from ClinVar PMID:25741868
- MUC16: IAGP from ClinVar; IAGP from ClinVar PMID:25741868
- MVK (mevalonate kinase): IAGP from ClinVar PMID:16835861
- MX1: EXP from CTD PMID:17330099; IAGP from ClinVar
- MYBL2: IAGP from ClinVar; ISS from MouseDO
- MYC: EXP from CTD PMID:25956709
- MYCBP2: IAGP from ClinVar; IAGP from ClinVar PMID:25741868
- MYH11: EXP from CTD PMID:18206229
- MYH7B: IAGP from ClinVar PMID:28492532
- MYLK3: IAGP from ClinVar PMID:25741868
- MYO15A: IAGP from ClinVar PMID:28492532
- MYO9B: IAGP from ClinVar PMID:25741868
- MYSM1: IAGP from ClinVar; IAGP from ClinVar PMID:28492532
- NARS2: IAGP from ClinVar; IAGP from ClinVar PMID:25741868
- NAT2: susceptibility, IAGP PMID:21888617
- NBEA (neurobeachin): IAGP from ClinVar; IAGP from ClinVar PMID:25741868
- NCOA2: IAGP from ClinVar; IAGP PMID:12676584
- NCOR2: IAGP from ClinVar; IAGP from ClinVar PMID:25741868
- NDRG1: IAGP from ClinVar PMID:25741868
- NDUFV3: IAGP from ClinVar PMID:24033266
- NEB: IAGP from ClinVar; IAGP from ClinVar PMID:25741868
- NECTIN2: EXP from CTD PMID:29855615
- NF1: EXP from CTD PMID:21441929; IAGP from ClinVar; IAGP from ClinVar PMID:28492532 | disease progression, IEP PMID:12518368 | severity, IAGP PMID:23460398
- NFKB2: IAGP from ClinVar; IAGP from ClinVar PMID:24033266
- NLRP1: IAGP from ClinVar; IAGP from ClinVar PMID:25741868
- NOP10: IAGP from ClinVar PMID:25741868
- NOS3: disease progression, IAGP PMID:24684492
- NOTCH1: IAGP from ClinVar; IAGP from ClinVar PMID:15472075
- NPHP1: IAGP from ClinVar; IAGP from ClinVar PMID:25741868
- NPM1: EXP from CTD PMID:19822134; IAGP from ClinVar; IAGP from OMIM; 6 more | disease progression, IAGP PMID:17957027; IDA PMID:25992555 | onset, ISO PMID:21441929
- NPRL3: IAGP from ClinVar; IAGP from ClinVar PMID:25741868
- NQO1: IAGP PMID:19456854
- NRAS: EXP from CTD PMID:27992414; IAGP from ClinVar; IAGP from ClinVar PMID:17332249; 2 more | disease progression, IAGP PMID:25204082; ISO PMID:18952898
- NSD1: IAGP from ClinVar PMID:12464997; IAGP from ClinVar PMID:25741868 | severity, IAGP PMID:23630019
- NT5C3A: IAGP from ClinVar PMID:25741868
- NTRK3 (neurotrophic receptor tyrosine kinase 3): EXP from CTD PMID:29119387
- NUP205: IAGP from ClinVar; IAGP from ClinVar PMID:25741868
- NUP214: EXP from CTD; IAGP from OMIM
